Organism: Homo sapiens
Source: Enrichr library Rummagene kinases
Set type: gene sets mined from supplementary tables of open-access papers
Resource: https://rummagene.com/

Genes (19):
ADGRE1, CRYZL1, ECRG4, EMILIN1, FCRLA, IRAG1, KRTAP4-1, LRCOL1, LTBP3, MFAP4, MIDEAS, MUC16, PDGFRB, PI15, PICALM, RBP2, SEC16B, SLC43A3, TEK

Gene set: PMC10171113-crc-22-0520-s03.xlsx-DM Prom Methylated Carcinoma-symbol DMPK
Study: PMC10171113
